Organism: Homo sapiens
Source: Enrichr library GTEx Tissues V8 2023
Set type: genes expressed above or below average in a tissue or tissue sample
Resource: https://gtexportal.org/home/

Up-regulated or higher (100):
AACS, AADACL4, ABCA9, ACLY, ACSS2, AGPAT2, AIFM2, ANGPT2, ANGPTL8, ANO2, B4GALT3, BNC1, BRS3, BTNL9, C19orf12, C7, CCDC71L, CDKN2C, CLDN15, CPXM1, DDX3X, DGAT2, DLAT, DPT, DRD4,
ECHDC1, ELOVL5, ELOVL6, FAM89A, FASN, FOSB, GABRE, GAS1, GFPT2, GLP2R, GNG11, GPAM, GPD1, GPR4, GRK3, GYG2, HAS1, HBEGF, HLX, HOXD9, IDO1, INSIG1, KLB, LBHD1, LGALS12,
LPL, LXN, MAFF, ME1, MEDAG, MGST1, MMP19, MOGAT1, MSLN, MT1A, MT1M, MUC16, NFIL3, NMB, NR1H3, NSDHL, PAMR1, PC, PLXNA4, PNP, PNPLA2, PPARG, PROCR, PRRT4, PTPRQ,
RARRES1, RBP7, RDH5, ROBO3, SCD, SLC1A7, SLC25A1, SLC7A10, SLFN11, SMIM3, SOX17, SPRY1, SRPX, STEAP2, SVEP1, THRSP, TIE1, TIMP4, TSHZ2, UPK3B, VEGFC, VIPR2, VKORC1L1, WNT11, ZNF232

Set: Adipose - Visceral (Omentum) Female 70-79
